LINC01340
Homo sapiens, Enrichr library lncHUB lncRNA Co-Expression

Set type: genes whose expression correlates most with the named gene across public RNA-seq samples
Resource: https://amp.pharm.mssm.edu/lnchub/

Genes (100):
ANK1, ASTN1, ATP1B2, BAALC, BEND6, C2orf80, CAMK2D, CERS1, CLIP2, CNN3, CNR1, CNRIP1, CORO2B, DBX2, DENND2A, DNAJC18, DNAJC24, DPF3, EPCIP, FAM131B, FBXW11, FCER1A, FEZ1, FOXG1, GAP43,
GDF1, GJC3, GNA12, GNG7, HSPA13, IGSF11, ITGA2B, KCNIP1, KLHDC8A, KLHL4, LRRN3, MAGI2, MAN2A2, MSANTD4, MTPN, NIM1K, NLGN3, NRCAM, OR11L1, OSBPL6, PCDHGA1, PCDHGA10, PCDHGA11, PCDHGA12, PCDHGA2,
PCDHGA3, PCDHGA4, PCDHGA5, PCDHGA6, PCDHGA7, PCDHGA8, PCDHGA9, PCDHGB1, PCDHGB2, PCDHGB3, PCDHGB4, PCDHGB5, PCDHGB6, PCDHGB7, PCDHGC3, PCDHGC4, PCDHGC5, PDE4B, PGAP1, PIP4P2, PJA2, PLA2G5, PNPLA8, POU3F2, PPIP5K2,
PSRC1, PTN, PTPRA, PTPRZ1, RHAG, RNF180, RYR3, S100B, SCRN1, SDC3, SEPTIN7, SLC35B4, SLC35F1, SPRED3, ST8SIA5, TMEM255A, TPST1, TRIM23, TRIM9, TUBA1A, TUBB2B, VPS41, WNK3, WSCD1, ZDHHC15
